miR-873-5p.1
Homo sapiens, TargetScan Human 7.2

Method: predicted from conserved seed matches in 3' UTRs; 8mer sites are usually the strongest, then 7mer-m8 and 7mer-A1

Predicted targets whose best site is 7mer-a1 (124):
- SPTBN2 (spectrin beta, non-erythrocytic 2)
- HUNK (hormonally up-regulated Neu-associated kinase)
- HSPA9 (heat shock protein family A (Hsp70) member 9)
- HARBI1 (harbinger transposase derived 1)
- LRRC19 (leucine rich repeat containing 19)
- RBP4 (retinol binding protein 4)
- SLC7A6OS (solute carrier family 7 member 6 opposite strand)
- ZNF207 (zinc finger protein 207)
- PDE4D (phosphodiesterase 4D)
- MN1 (MN1 proto-oncogene, transcriptional regulator)
- RASA1 (RAS p21 protein activator 1)
- BTD (biotinidase)
- ZNF783 (zinc finger protein 783)
- TM9SF3 (transmembrane 9 superfamily member 3)
- TEAD3 (TEA domain transcription factor 3)
- DNALI1 (dynein axonemal light intermediate chain 1)
- PLEKHO2 (pleckstrin homology domain containing O2)
- LCMT2 (leucine carboxyl methyltransferase 2)
- MPST (mercaptopyruvate sulfurtransferase)
- APC (APC regulator of Wnt signaling pathway)
- MAML2 (mastermind like transcriptional coactivator 2)
- FBXO3 (F-box protein 3)
- SLC35F6 (solute carrier family 35 member F6)
- CAND1 (cullin associated and neddylation dissociated 1)
- AC079210.1
- ADAMTS2 (ADAM metallopeptidase with thrombospondin type 1 motif 2)
- FHIP1A (FHF complex subunit HOOK interacting protein 1A)
- STX3 (syntaxin 3)
- RSF1 (remodeling and spacing factor 1)
- FXR1 (FMR1 autosomal homolog 1)
- GABRB1 (gamma-aminobutyric acid type A receptor subunit beta1)
- ZC3H14 (zinc finger CCCH-type containing 14)
- PTGR3 (prostaglandin reductase 3)
- RUNX3 (RUNX family transcription factor 3)
- TKT (transketolase)
- DLGAP3 (DLG associated protein 3)
- FRMPD4 (FERM and PDZ domain containing 4)
- MCL1 (MCL1 apoptosis regulator, BCL2 family member)
- GINS2 (GINS complex subunit 2)
- RELCH (RAB11 binding and LisH domain, coiled-coil and HEAT repeat containing)
- IDE (insulin degrading enzyme)
- PDGFA (platelet derived growth factor subunit A)
- MRE11 (MRE11 double strand break repair nuclease)
- TENM4 (teneurin transmembrane protein 4)
- SP8 (Sp8 transcription factor)
- SGMS2 (sphingomyelin synthase 2)
- LSM10 (LSM10, U7 small nuclear RNA associated)
- PLEKHM1 (pleckstrin homology and RUN domain containing M1)
- BTBD9 (BTB domain containing 9)
- SLC22A9 (solute carrier family 22 member 9)
- ADK (adenosine kinase)
- SOX4 (SRY-box transcription factor 4)
- STPG1 (sperm tail PG-rich repeat containing 1)
- HECW2 (HECT, C2 and WW domain containing E3 ubiquitin protein ligase 2)
- KLHL11 (kelch like family member 11)
- ZMAT4 (zinc finger matrin-type 4)
- DDX5 (DEAD-box helicase 5)
- PLXNB2 (plexin B2)
- SOCS4 (suppressor of cytokine signaling 4)
- CKAP4 (cytoskeleton associated protein 4)
- CASD1 (CAS1 domain sialic acid O acetyltransferase 1)
- FLJ27365
- NKRF (NFKB repressing factor)
- CBFA2T2 (CBFA2/RUNX1 partner transcriptional co-repressor 2)
- DENND1A (DENN domain containing 1A)
- IL23R (interleukin 23 receptor)
- MAD2L1 (mitotic arrest deficient 2 like 1)
- PHACTR4 (phosphatase and actin regulator 4)
- CCDC9B (coiled-coil domain containing 9B)
- PI4KB (phosphatidylinositol 4-kinase beta)
- INHBE (inhibin subunit beta E)
- ABI2 (abl interactor 2)
- GDAP2 (ganglioside induced differentiation associated protein 2)
- HNRNPA3 (heterogeneous nuclear ribonucleoprotein A3)
- APP (amyloid beta precursor protein)
- IRF2BP2 (interferon regulatory factor 2 binding protein 2)
- TACO1 (translational activator of cytochrome c oxidase I)
- IMP4 (IMP U3 small nucleolar ribonucleoprotein 4)
- MINDY2 (MINDY lysine 48 deubiquitinase 2)
- ANGEL2 (angel homolog 2)
- MED1 (mediator complex subunit 1)
- NFYB (nuclear transcription factor Y subunit beta)
- DSEL (dermatan sulfate epimerase like)
- TRIM25 (tripartite motif containing 25)
- SRCAP (Snf2 related CREBBP activator protein)
- RTN4IP1 (reticulon 4 interacting protein 1)
- NEDD4L (NEDD4 like E3 ubiquitin protein ligase)
- SHISA7 (shisa family member 7)
- SLC25A3 (solute carrier family 25 member 3)
- ISL2 (ISL LIM homeobox 2)
- SWAP70 (switching B cell complex subunit SWAP70)
- HPCAL4 (hippocalcin like 4)
- NECAP2 (NECAP endocytosis associated 2)
- GCFC2 (GC-rich sequence DNA-binding factor 2)
- SGIP1 (SH3GL interacting endocytic adaptor 1)
- PIGG (phosphatidylinositol glycan anchor biosynthesis class G (EMM blood group))
- HACD3 (3-hydroxyacyl-CoA dehydratase 3)
- AL033381.1
- HSPD1 (heat shock protein family D (Hsp60) member 1)
- SLA (Src like adaptor)
- AGPAT5 (1-acylglycerol-3-phosphate O-acyltransferase 5)
- AC104841.2
- HIC2 (HIC ZBTB transcriptional repressor 2)
- MELK (maternal embryonic leucine zipper kinase)
- FOSL2 (FOS like 2, AP-1 transcription factor subunit)
- RASSF4 (Ras association domain family member 4)
- TOMM40 (translocase of outer mitochondrial membrane 40)
- RASGRF1 (Ras protein specific guanine nucleotide releasing factor 1)
- GPBP1 (GC-rich promoter binding protein 1)
- NUDT16L1 (nudix hydrolase 16 like 1)
- CAPS (calcyphosine)
- MCMBP (minichromosome maintenance complex binding protein)
- LIN7C (lin-7 cell polarity scaffold C)
- CLCF1 (cardiotrophin like cytokine factor 1)
- SPRED3 (sprouty related EVH1 domain containing 3)
- SMG1 (SMG1 nonsense mediated mRNA decay associated PI3K related kinase)
- REEP5 (receptor accessory protein 5)
- PDPN (podoplanin)
- RLIM (ring finger protein, LIM domain interacting)
- SERP1 (stress associated endoplasmic reticulum protein 1)
- CLDN11 (claudin 11)
- GLI1 (GLI family zinc finger 1)
- GDF6 (growth differentiation factor 6)
- GOLGB1 (golgin B1)

Predicted targets whose best site is 7mer-m8 (143):
TNPO3 SIGMAR1 NPEPPS EPC1 BHLHE41 NFIB TPR SRRM2 URB1 RGP1 PAK4 FHDC1 KCNIP3 CHD8 JKAMP MYEF2 SH2D4B VSIG1 LRRC14 YIPF5 PSME3IP1 PDK3 C3orf70 DGKH CMTM7
RAPGEFL1 CAD NXF1 LHFPL2 MAX ZNF609 BMP7 CACNA1I TEAD1 CERS6 FAM216B S1PR1 AHSA2P PCNP GRSF1 NDST1 NUFIP2 ERI1 ZEB1 S100A16 ATP2B1 PSD3 HMOX1 DCUN1D3 RSPH9
HOXC8 ZBTB40 LSM5 ZNF703 POU5F1B KPNA3 SPRY3 APPBP2 CNNM4 CAMK2N1 BCKDK NRXN3 TM9SF4 ERAP1 HMGCR H3-3A COLQ SETD1A HNRNPK HES7 TTC5 DNAJB5 ABCC1 LONRF3 GPX1
ZFYVE27 TGFB1 UROS MAZ ENPP1 GCH1 CRIM1 FZD5 PCSK5 HDGF BHLHA15 SUFU NPY4R MIEF1 MATR3 LCOR ZNF24 SERTAD2 PGK1 HR PADI2 GID4 DPF2 U2AF1L4 PLPP4
KPNA6 ADGRL1 STRN4 TSHZ1 RAB22A SAMD8 HSPA4L CIITA EIF4E MAPK1 PRCD ANP32B PRKAR2A TMEM120B JMJD8 PDS5A SLC24A2 HSD3B7 GPX3 TMEM178B RGS17 RAB3B C8orf82 CUL2 PAFAH1B2
STX4 BEAN1 GPX5 SAMD14 CPLX3 ZNF710 LSM11 TNP2 VTI1B RTN3 YWHAE POLR2J2 CEBPG TRPA1 TRIM44 TPT1 MARK4 APCDD1L

Predicted targets whose best site is 8mer (112):
- ABAT (4-aminobutyrate aminotransferase)
- ABCC12 (ATP binding cassette subfamily C member 12)
- ADCY3 (adenylate cyclase 3)
- AFAP1L2 (actin filament associated protein 1 like 2)
- ALAD (aminolevulinate dehydratase)
- ALG1 (ALG1 chitobiosyldiphosphodolichol beta-mannosyltransferase)
- ARGLU1 (arginine and glutamate rich 1)
- ATP8B2 (ATPase phospholipid transporting 8B2)
- BCL7A (BAF chromatin remodeling complex subunit BCL7A)
- BMP10 (bone morphogenetic protein 10)
- BMPR1A (bone morphogenetic protein receptor type 1A)
- BMPR2 (bone morphogenetic protein receptor type 2)
- C1orf210 (chromosome 1 open reading frame 210)
- C20orf144 (chromosome 20 open reading frame 144)
- CACUL1 (CDK2 associated cullin domain 1)
- CADM1 (cell adhesion molecule 1)
- CCR7 (C-C motif chemokine receptor 7)
- CDC14A (cell division cycle 14A)
- CDK12 (cyclin dependent kinase 12)
- CDK16 (cyclin dependent kinase 16)
- CDKAL1 (CDKAL1 threonylcarbamoyladenosine tRNA methylthiotransferase)
- CDKN1C (cyclin dependent kinase inhibitor 1C)
- CELF2 (CUGBP Elav-like family member 2)
- CEMIP2 (cell migration inducing hyaluronidase 2)
- CLK3 (CDC like kinase 3)
- CMC1 (C-X9-C motif containing 1)
- COL9A2 (collagen type IX alpha 2 chain)
- COX6C (cytochrome c oxidase subunit 6C)
- CSNK1G1 (casein kinase 1 gamma 1)
- CTBP2 (C-terminal binding protein 2)
- DAAM2 (dishevelled associated activator of morphogenesis 2)
- DCTN3 (dynactin subunit 3)
- DDX52 (DExD-box helicase 52)
- DHX36 (DEAH-box helicase 36)
- E2F7 (E2F transcription factor 7)
- EGLN3 (egl-9 family hypoxia inducible factor 3)
- EML6 (EMAP like 6)
- ENAH (ENAH actin regulator)
- ENSG00000204422
- ENTPD5 (ectonucleoside triphosphate diphosphohydrolase 5)
- EPG5 (ectopic P-granules 5 autophagy tethering factor)
- FAXC (failed axon connections homolog, metaxin like GST domain containing)
- FBXO22 (F-box protein 22)
- FGF5 (fibroblast growth factor 5)
- FLVCR1 (FLVCR choline and heme transporter 1)
- FOXK2 (forkhead box K2)
- GDPD1 (glycerophosphodiester phosphodiesterase domain containing 1)
- GDPD5 (glycerophosphodiester phosphodiesterase domain containing 5)
- GNS (glucosamine (N-acetyl)-6-sulfatase)
- GPRASP1 (G protein-coupled receptor associated sorting protein 1)
- GXYLT1 (glucoside xylosyltransferase 1)
- HNRNPM (heterogeneous nuclear ribonucleoprotein M)
- HOXA10-HOXA9 (HOXA10-HOXA9 readthrough)
- ICE1 (interactor of little elongation complex ELL subunit 1)
- IKZF3 (IKAROS family zinc finger 3)
- INSIG1 (insulin induced gene 1)
- JAKMIP2 (janus kinase and microtubule interacting protein 2)
- JMY (junction mediating and regulatory protein, p53 cofactor)
- KARS1 (lysyl-tRNA synthetase 1)
- KIAA2012 (KIAA2012)
- KLHL28 (kelch like family member 28)
- KYAT3 (kynurenine aminotransferase 3)
- LLPH (LLP homolog, long-term synaptic facilitation factor)
- MRM3 (mitochondrial rRNA methyltransferase 3)
- MTHFD1L (methylenetetrahydrofolate dehydrogenase (NADP+ dependent) 1 like)
- MTMR11 (myotubularin related protein 11)
- NETO1 (neuropilin and tolloid like 1)
- NPFFR1 (neuropeptide FF receptor 1)
- NPTN (neuroplastin)
- NSUN7 (NOP2/Sun RNA methyltransferase family member 7)
- NUDT3 (nudix hydrolase 3)
- NUP85 (nucleoporin 85)
- PIANP (PILR alpha associated neural protein)
- PLA2G15 (phospholipase A2 group XV)
- PPM1L (protein phosphatase, Mg2+/Mn2+ dependent 1L)
- PPP1R3E (protein phosphatase 1 regulatory subunit 3E)
- PRKAA1 (protein kinase AMP-activated catalytic subunit alpha 1)
- PRMT7 (protein arginine methyltransferase 7)
- PXMP4 (peroxisomal membrane protein 4)
- RASAL2 (RAS protein activator like 2)
- RAX (retina and anterior neural fold homeobox)
- RNASEH2B (ribonuclease H2 subunit B)
- ROS1 (ROS proto-oncogene 1, receptor tyrosine kinase)
- SACK1A (scaffolding CK1 anchoring protein A)
- SCN3B (sodium voltage-gated channel beta subunit 3)
- SEM1 (SEM1 26S proteasome subunit)
- SH3BGRL3 (SH3 domain binding glutamate rich protein like 3)
- SLC30A7 (solute carrier family 30 member 7)
- SMG6 (SMG6 nonsense mediated mRNA decay factor)
- STRBP (spermatid perinuclear RNA binding protein)
- SUPT3H (SPT3 homolog, SAGA and STAGA complex component)
- TBC1D30 (TBC1 domain family member 30)
- TERF1 (telomeric repeat binding factor 1)
- TET3 (tet methylcytosine dioxygenase 3)
- TFIP11 (tuftelin interacting protein 11)
- THUMPD1 (THUMP domain 1 NAT10 acetyltransferase adaptor)
- TIMM22 (translocase of inner mitochondrial membrane 22)
- TLN2 (talin 2)
- TMEM218 (transmembrane protein 218)
- TMEM87A (transmembrane protein 87A)
- TMOD2 (tropomodulin 2)
- TNRC6B (trinucleotide repeat containing adaptor 6B)
- TRPM3 (transient receptor potential cation channel subfamily M member 3)
- TUSC3 (tumor suppressor candidate 3)
- UNK (unk zinc finger)
- USP15 (ubiquitin specific peptidase 15)
- XPO4 (exportin 4)
- YPEL2 (yippee like 2)
- ZNF280B (zinc finger protein 280B)
- ZNF532 (zinc finger protein 532)
- ZNF655 (zinc finger protein 655)
- ZSWIM5 (zinc finger SWIM-type containing 5)
